Organism: Homo sapiens
Source: ChEA3 tissue library, muscle
Content: genes co-expressed with the factor in samples of this tissue

Co-expressed genes (300):
TMEM129, APBB1, SIX5, CACFD1, ZNF444, COQ8B, KLHDC8B, C8orf82, SMIM1, TSC22D4, TEAD3, HDAC5, DPP7, TNRC18, FLOT2, DIPK1B, LDB1, GCK, PTOV1, JUP, OBSL1, RHOT2, CERS4, NR2F6, CPSF1,
PSKH1, NKX2-6, RHOD, TMEM259, PIGQ, ROR2, ZNF775, SHC2, MACROH2A2, RAB11B, MED16, SOX12, TMEM185A, AJM1, PTH1R, MGAT3, RANBP3, PPP2R1A, RADIL, IRF2BPL, TCEA2, PGAP6, SAMD1, SYNGR1, ABHD17A,
ERBB2, STRN4, PNMA8B, ZNF512B, PPP1R26, COL18A1, GRAMD4, ZNF446, FAM3A, DGCR2, ZNF362, ZFTRAF1, FKBP8, SPPL3, DEAF1, CTDSP1, RNF44, PPP6R1, GATA4, RALY, TPRN, PGAP3, LMO4, ADGRB2, ZSCAN18,
SAMD10, TAB1, ZNF428, SH3GLB2, IRX4, LRRC14, ZNF48, CFAP410, NELFA, SMAD6, TBKBP1, DDR1, H1-10, GATA5, EGLN2, TLE6, SLC26A11, BBS1, PATZ1, B3GNT8, PYGO2, TMEM240, SSBP4, MASP1, NKX2-5,
KRABD3, KCNH2, BTBD2, DNAJB2, ZCCHC24, TM7SF2, ADD1, PAK4, FBXL15, SSBP3, ZSCAN1, OGDHL, RABL6, RP11-561C5.4, ISYNA1, VPS9D1, ZBTB12, PHF1, PLD3, EPOR, EFNA1, MMP15, CASKIN2, PPP1R13B, RHOBTB2,
KDM4B, SRF, MLLT1, ABHD8, NRTN, RBM42, WDR6, FZD2, SALL2, MIGA2, ANTKMT, PRKAR1B, TELO2, PBX2, CDIPT, AKAP8L, APOE, ZNF467, NT5C, KIF26B, NLGN3, CLCN7, GAL3ST3, BCAR1, PNMA3,
MTA1, CIB2, CRTC1, ADCK5, CCDC183, RING1, PIAS4, ZBTB22, BAG6, KNDC1, ACVR1B, SCAF1, MED29, IRF2BP1, MEGF8, CCDC102A, SPPL2B, SCAND1, BSG, PLPPR3, TMEM127, EMILIN2, CDC34, ARRDC1, FHIP2B,
NINL, PNKD, TBX2, NCKIPSD, PTDSS2, SMO, FLOT1, PRKCZ, GJA3, WNT11, LLGL2, ZMYM3, GPR162, MST1, RNF208, PACS1, ATN1, GLI4, HDHD3, TMEM141, WIZ, NAA40, CDIP1, ZNF821, IRX2-DT,
MAGEF1, SDK1, EFNB3, ROGDI, CASKIN1, SMIM10L2B, PDGFD, ZFPM1, CTB-50L17.10, VPS37D, SMG5, CCDC106, HSFX1, ZNF629, PCSK4, LRRC24, PIK3R2, ZNF319, LLGL1, FIZ1, HAPLN4, GBA2, FBH1, DAB2IP, ZC3H3,
B4GAT1, UBALD1, SPSB4, IGSF3, SLC30A3, SGSM2, LRFN1, DHRS13, SYNGAP1, SREBF2, HSD17B14, EHMT2, MYBPC3, CIC, PHC1, NUDT16L1, LBH, EPHB3, PPP1R37, EZR, SLC25A23, PAGR1, PALM, REXO1, INPP5E,
B3GALT4, CADM4, KCNN2, DOC2GP, JPH3, RP11-216L13.17, MARK2, AGPAT1, CGNL1, AMHR2, POLR2E, BRAT1, FBN2, SLC25A6, TSPAN9, EXTL3, TAF6, ACAA1, LAPTM4B, HSPBP1, LRRC75B, SLC25A39, ASPG, DVL2, NAPRT,
NUCB1, TSEN54, MIR1915HG, INTS15, LYPLA2, PTPA, SEPTIN5, FAM222A, ZNF764, MKRN1, GIT1, ADGRL1, MYL7, HCN4, TPGS1, GOLGA2P7, CA11, ARHGAP1, CCDC85C, ZNF384, CENPVL3, FBRS, SLC27A3, CRIP2, IRX2

Transcription factor: ZNF219 (zinc finger protein 219)
